Organism: Homo sapiens
Source: Enrichr library GO Biological Process 2026
Set type: genes annotated to a Gene Ontology biological process
Resource: http://www.geneontology.org/

Genes (15):
SULT1C3, SULT1A1, SULT1C2, SULT1E1, CHST4, SULT1B1, SULT2A1, SULT1A2, SULT1A4, SULT1C4, SULT6B1, SULT4A1, SULT1A3, SULT2B1, HS3ST5

Gene set: Sulfation (GO:0051923)
